Organism: Homo sapiens
Source: CellMarker 2.0
Tissue: Retina
Condition: normal

Marker genes (4):
- C1QL2 (complement C1q like 2): experiment (PMID 31653841)
- GAD1 (glutamate decarboxylase 1): experiment (PMID 31436334, 31653841)
- CALB1 (calbindin 1): experiment (PMID 31436334)
- CHAT (choline O-acetyltransferase): experiment (PMID 31436334)

Cell type: Amacrine cell, Retina
Cell Ontology: CL:0000561
Papers: A single-cell transcriptome atlas of the adult human retina. The EMBO journal 2019 (PMID 31436334) | Single-cell transcriptomic atlas of the human retina identifies cell types associated with age-related macular degeneration. Nature communications 2019 (PMID 31653841)
